Organism: Homo sapiens
Source: Enrichr library Rummagene signatures
Set type: gene sets mined from supplementary tables of open-access papers
Resource: https://rummagene.com/

Labelled up (535):
A2M, ABCA9, ACAP1, ACTN1, ADAM23, ADAMTS1, ADAMTS4, ADGRG5, ADORA3, ADRA1D, AHNAK2, ALDH1A2, ALOX15B, ALOX5, ANGPTL4, ANKRD22, ANLN, ANXA1, ANXA2, ANXA2P2, ANXA3, AP1S2, ARHGAP30, ARHGAP40, ART4,
ASF1B, ATF3, ATP12A, ATP8B4, AXL, B3GNT5, B4GALNT4, BATF, BCAT1, BCL11A, BDNF, BIRC3, BMAL2, BTK, BTLA, C1QA, C1QB, C1QC, C1S, C2, C3, C4A, C4B, C4B_2, C6,
C7, CACNA2D3, CACNG6, CASP12, CASS4, CCDC80, CCDC88B, CCL19, CCL2, CCL20, CCL21, CCL22, CCL7, CCN5, CCR1, CCR3, CCR5, CCR6, CCR7, CD101, CD163, CD19, CD2, CD22, CD226,
CD247, CD300E, CD37, CD38, CD3D, CD3E, CD3G, CD4, CD40LG, CD44, CD5, CD53, CD68, CD69, CD7, CD79B, CD80, CD8B, CD8B2, CDCA7, CDH17, CDH6, CDKN2A, CDKN2B, CENPF,
CENPW, CERKL, CFAP44, CFH, CFI, CHL1, CLDN14, CLDN24, CLDN4, CLEC10A, CLEC4E, CLIC6, CLU, CMA1, CNTF, COL11A1, COL15A1, COL16A1, COL1A1, COL1A2, COL3A1, COL5A2, COL6A1, COL8A1, COLEC12,
CORO1A, CP, CPA3, CPE, CPNE8, CPT1B, CPZ, CR2, CRCT1, CRLF1, CRMP1, CSF1R, CST7, CTHRC1, CTLA4, CTNND2, CTSE, CTSS, CTXN3, CXCL1, CXCL2, CXCL3, CXCL5, CXCL6, CXCR2,
CXCR3, CXCR4, CYBB, CYGB, CYP1B1, CYSLTR1, DAPP1, DBP, DCAF12L1, DCAF12L2, DCDC2, DCLK1, DCN, DHRS9, DIO3, DKK2, DKK3, DMBT1, DPYSL3, DSE, DTL, DUSP4, EDA2R, EGR1, EGR2,
EGR3, EPDR1, EPHB6, EPSTI1, F10, F2RL1, FAM131B, FAM89A, FBLIM1, FBLN1, FBLN7, FBN1, FCAMR, FCER1A, FCER1G, FCER2, FCGR2A, FCGR2B, FCGR2C, FCHO1, FCN1, FCN2, FCRL1, FCRL2, FCRLA,
FGB, FGG, FGL2, FIBIN, FILIP1L, FKBP10, FLNA, FLNC, FN1, FOLR2, FOLR3, FOSL1, FOXG1, FXYD5, FYB1, GABRP, GALNT17, GAS7, GBP1, GBP2, GBP3, GBX2, GCSAM, GDA, GDF6,
GIMAP7, GJA1, GJC2, GLDN, GNG2, GPNMB, GPR174, GPR25, GPR35, GPX2, GZMK, GZMM, HAVCR1, HAVCR2, HCK, HPX, HTR1B, HTRA3, HUNK, ICOS, IFIT3, IGFBP1, IGSF11, IKZF3, IL10RA,
IL11, IL18R1, IL18RAP, IL19, IL1R2, IL1RN, IL23R, IL24, IL2RA, IL33R, IL6, IL6R, IL9R, INHBA, INHBB, IRX4, ITGA2, ITGA4, ITGAD, ITGAL, ITGAM, ITGB4, ITGB7, ITGBL1, JAML,
JCHAIN, KCNA2, KCNA3, KCNN4, KCNS1, KIF21B, KLF6, KLRC4-KLRK1, KLRK1, KNG1, KNL1, KRT17, LAMB3, LAMC2, LAPTM5, LAX1, LBP, LCK, LCN2, LCP1, LCP2, LGALS3, LGALS3BP, LHX2, LHX6,
LOX, LPO, LRAT, LSAMP, LSP1, LTBP2, LUM, LY9, LYZL1, LYZL2, MAB21L3, MAP1B, MCM3, MELTF, MEOX1, MFAP4, MGP, MGST2, MKI67, MMP12, MMP16, MMP2, MMP25, MMP7, MMRN1,
MPEG1, MRC1, MS4A1, MS4A14, MS4A2, MS4A4A, MS4A4E, MSC, MSLN, MTHFD1L, MUC4, MX1, MX2, MYBPC1, MYBPC2, MYCL, MYCLP1, MYO16, MYO1F, MYO1G, NCAM1, NCF1, NCF1B, NCF1C, NCKAP1L,
NDN, NEB, NFAM1, NFKBIZ, NIBAN1, NNMT, NOXO1, NR4A3, NSG1, OLFML2B, OLR1, OSMR, OTULINL, P2RY10, PARP14, PARVG, PCOLCE2, PCSK1, PDCD1, PDE6H, PID1, PIGR, PIK3R5, PKIB, PKP1,
PLA1A, PLA2G2A, PLA2G2D, PLD4, PLPPR1, PLXNC1, PODNL1, POSTN, PRKCB, PRR16, PRSS22, PSMB8, PSMB9, PTCH2, PTGER2, PTGIS, PTHLH, PTPRC, PTPRE, PTPRT, PTPRZ1, PVR, PXDN, RAB31, RAB7B,
RAC2, RAMP1, RASD1, RASGRF1, RCN1, REG3G, RET, RGS1, RGS14, RGS16, RGS20, RHOH, RPRM, RTN4RL2, RUNX1, RUNX3, S100A4, SASH3, SCARA5, SCEL, SCIMP, SCN5A, SCUBE1, SDCBP2, SELL,
SEPTIN3, SERPINA10, SERPINB13, SERPINE1, SFN, SFRP4, SGCG, SH2D1A, SH2D5, SHC2, SIGLEC1, SIGLEC10, SIGLEC11, SIGLEC14, SIGLEC16, SIGLEC24P, SIGLEC5, SIGLECL1, SLA, SLAMF6, SLAMF9, SLC25A24, SLC34A2, SLC7A11, SLFN11,
SLFN12, SLFN12L, SLFN13, SLPI, SMOC2, SNAI3, SNAP91, SOCS3, SPAG5, SPIB, SPP1, SPTBN4, SSTR3, ST6GALNAC1, ST8SIA4, STAT4, STMN2, SYNDIG1, SYT12, SYT8, TAGLN, TBC1D10C, TBX1, TCF7, TDO2,
TEKT1, TENT5A, TGFB2, TGFB3, TGM1, THBS1, TIFA, TIGIT, TIMP1, TLR7, TLR8, TM4SF19, TMEM176A, TMEM176B, TMEM200A, TMEM59L, TMSB10, TNC, TNFRSF12A, TNFRSF13B, TNFRSF13C, TNFRSF1B, TNFRSF8, TNFSF11, TNFSF8,
TNN, TNNI1, TNNT1, TNNT2, TOP2A, TPSAB1, TPSB2, TRAT1, TREM2, TREML2, TRPV6, TSPAN32, TTC39A, TTK, TUBB, TUBB3, TUBB6, TWIST2, TYROBP, UBD, UCHL1, UCMA, UCP2, UPK3B, UPK3BL1,
UTS2R, VASH1, VIM, VSTM2B, VTCN1, WNT7A, XCR1, ZAP70, ZBTB16, ZC3H12D

Gene list: PMC5058662-oncotarget-07-30037-s003.xls-Up-regulated Genes By aging-Table S2 The Significantly Changed Genes During Aging Process
Study: PMC5058662
